# GOBP_ORGANELLE_LOCALIZATION_BY_MEMBRANE_TETHERING

Organism: Homo sapiens
Source: MSigDB 2026.2.Hs, GO biological process

organelle localization by membrane tethering

Members (9):
ATG14, ATP2A2, CALM1, PDZD8, SNAP29, STX17, VAMP8, VMP1, ZFYVE27

Exact source: GO:0140056
